Chromosome 7 monosomy
Homo sapiens, Enrichr library Rare Diseases GeneRIF Gene Lists

Set type: genes associated with a disease
Resource: https://www.ncbi.nlm.nih.gov/gene/about-generif

Genes (73):
- ACTB (actin beta)
- ADAM3A (ADAM metallopeptidase domain 3A (pseudogene))
- ADAM5 (ADAM metallopeptidase domain 5 (pseudogene))
- ALK (ALK receptor tyrosine kinase)
- ANXA7 (annexin A7)
- ASXL1 (ASXL transcriptional regulator 1)
- BAZ1B (bromodomain adjacent to zinc finger domain 1B)
- BBS9 (Bardet-Biedl syndrome 9)
- BCL7B (BAF chromatin remodeling complex subunit BCL7B)
- BUD23 (BUD23 rRNA methyltransferase and ribosome maturation factor)
- CACNA2D1 (calcium voltage-gated channel auxiliary subunit alpha2delta 1)
- CADPS2 (calcium dependent secretion activator 2)
- COBL (cordon-bleu WH2 repeat protein)
- CUX1 (cut like homeobox 1)
- CYP1B1 (cytochrome P450 family 1 subfamily B member 1)
- DEL7Q11.23 (Chromosome 7q11.23 deletion syndrome, distal, 1.2Mb)
- DLX5 (distal-less homeobox 5)
- DLX6 (distal-less homeobox 6)
- DOCK4 (dedicator of cytokinesis 4)
- EGFR (epidermal growth factor receptor)
- ELN (elastin)
- ERCC2 (ERCC excision repair 2, TFIIH core complex helicase subunit)
- ETV6 (ETS variant transcription factor 6)
- EZH2 (enhancer of zeste 2 polycomb repressive complex 2 subunit)
- FAS (Fas cell surface death receptor)
- FOXP2 (forkhead box P2)
- GATA2 (GATA binding protein 2)
- GLI3 (GLI family zinc finger 3)
- GTF2I (general transcription factor IIi)
- GTF2IRD1 (GTF2I repeat domain containing 1)
- GTF2IRD2 (GTF2I repeat domain containing 2)
- HIP1 (huntingtin interacting protein 1)
- IDH1 (isocitrate dehydrogenase (NADP(+)) 1)
- IKZF1 (IKAROS family zinc finger 1)
- ING3 (inhibitor of growth family member 3)
- JAK2 (Janus kinase 2)
- KMT2E (lysine methyltransferase 2E (inactive))
- LIN28B (lin-28 RNA binding posttranscriptional regulator B)
- MAGI2 (membrane associated guanylate kinase, WW and PDZ domain containing 2)
- MECOM (MDS1 and EVI1 complex locus)
- MET (MET proto-oncogene, receptor tyrosine kinase)
- MGAM (maltase-glucoamylase)
- NSD1 (nuclear receptor binding SET domain protein 1)
- NSUN5 (NOP2/Sun RNA methyltransferase 5)
- PCLO (piccolo presynaptic cytomatrix protein)
- POLR1F (RNA polymerase I subunit F)
- POT1 (protection of telomeres 1)
- POU6F2 (POU class 6 homeobox 2)
- PSPHP1 (phosphoserine phosphatase pseudogene 1)
- PTEN (phosphatase and tensin homolog)
- PTPN11 (protein tyrosine phosphatase non-receptor type 11)
- RANBP2 (RAN binding protein 2)
- RARA (retinoic acid receptor alpha)
- RASA4 (RAS p21 protein activator 4)
- RB1 (RB transcriptional corepressor 1)
- RUNX1 (RUNX family transcription factor 1)
- RUNX2 (RUNX family transcription factor 2)
- SAMD9 (sterile alpha motif domain containing 9)
- SAMD9L (sterile alpha motif domain containing 9 like)
- SETBP1 (SET binding protein 1)
- SGCE (sarcoglycan epsilon)
- SHH (sonic hedgehog signaling molecule)
- SKI (SKI proto-oncogene)
- SMN1 (survival of motor neuron 1, telomeric)
- SPDYE1 (speedy/RINGO cell cycle regulator family member E1)
- TCL1A (TCL1 family AKT coactivator A)
- TET2 (tet methylcytosine dioxygenase 2)
- TP63 (tumor protein p63)
- TSPAN12 (tetraspanin 12)
- TWIST1 (twist family bHLH transcription factor 1)
- VHL (von Hippel-Lindau tumor suppressor)
- YWHAG (tyrosine 3-monooxygenase/tryptophan 5-monooxygenase activation protein gamma)
- ZEB1 (zinc finger E-box binding homeobox 1)
